Organism: Homo sapiens
Source: Harmonizome dataset MotifMap Predicted Transcription Factor Targets (part 2 of 4)
Set type: transcription factor
Association: target gene-transcription factor associations predicted using known transcription factor binding site motifs
Measurement: association by computational motif search

Genes, continued:
RAB25, NBEAL1, RASSF5, HSPA4, CMAHP, MIR4789, PKD1, AK2, CSRP3, MIR137HG, EXOC8, LPCAT2, INPP1, ANAPC16, CALB2, KTN1-AS1, PRM3, KCNK12, MRPS12, HOXC10, RRAGB, CSE1L, OR51T1, MIR4265, ATP2B3,
DTL, ITIH1, PDZD4, LNX1-AS1, COMMD8, BRD4, CASTOR2, MIR3622A, FILIP1, CCKAR, MIR3944, RHO, NINJ1, SNORA55, RPGR, C12orf57, EP400, GSC, FBXL8, SFTPA1, CIAO1, RPE65, SLC6A11, GDPGP1, PAMR1,
NDC1, KAT2B, ATP4B, SERPINF1, PIEZO2, CLEC2L, PACSIN3, KCTD17, MICAL2, VIRMA, SNX31, FNBP1L, SEC24C, C15orf40, HIP1, LOC374443, SLC7A9, ODF2L, FABP12, SLC45A3, MDK, SPATA31H1, MATK, CSNK2B, DAPK1,
KCNMB4, CDC42BPG, CDKN1B, APCDD1L, RNASE10, PEX10, DPEP1, EXOC2, COBL, PNPLA4, LINC02905, DHRS7B, KCNQ4, CSF1, PCDH15, LRRK2, MEIOC, MDS2, RBMX, DENND5B, COX6A1, CLTA, EGLN2, MIR1226, OR6A2,
RAI2, CORIN, HNRNPL, PARP8, PIR-FIGF, MSI2, MIR196B, CTSB, PLEKHH2, MIR99B, PKP4, MAP4K2, RBKS, PIEZO1, CRABP2, GABRG1, MACF1, CTHRC1, DRD5, KDM5B, ERLN, EPB41L4A-AS1, BOC, B4GALT6, CLEC12B,
MBD6, NUCB1, RSBN1L, MIR1287, CAPN1, SLFN5, SIVA1, MIR4695, OTUD1, ADSS1, FAM149A, OXR1, GSC2, LINC02694, NEIL2, OAZ3, RGS19, CAND2, INTS5, NXPE3, IFIT5, TMEM131L, FGF18, ARHGEF4, KCNK4,
FCN2, DUSP9, IL36RN, HNMT, MIR326, MAP4K1, METTL14, PRICKLE3, DEMA1, SLC38A4, RARA, SLC6A2, GPR108, ACTN3, GPR61, PUSL1, GIGYF2, PDP1, EXOC1, MIR578, MIR4761, ERP27, TSPOAP1-AS1, PPFIA4, RNASE7,
HNRNPKP3, BLK, PER1, SERPINE1, PDCD1LG2, FCN1, NEMF, SNORD94, NTNG1, RADIL, RFESD, ACACA, PLPP2, LOXL3, SLC37A2, PHPT1, FBXW7, PRRC2B, CAPN11, FAM20C, MIR608, DNM2, GALT, MBL1P, PMPCA,
MIR4301, MATR3, RPS6KL1, MIR4324, PADI1, LOC340017, MTMR10, LBX1, HCG22, ESYT1, SACS, FCHSD1, MIR1910, QTRT1, NUDT16, RAPGEF4, ASPN, CRH, CISH, LOC284648, FHL2, CD276, MANSC1, NPTX2, CX3CL1,
MPO, INSYN2B, GDPD4, BUD31, LOC100506178, KCTD6, C4B_2, GMPPA, PAN2, SF3A1, NABP1, FHAD1, LRRC8B, CDK5R2, PAX4, RELCH, ADCYAP1R1, PDE3A, RFX4, LINC00696, GPR50, BRME1, OGFR-AS1, PCYOX1, MRPS26,
LOC100270804, METTL22, MIIP, FAM76A, RAB3B, NPLOC4, LRRC47, MMP28, ITGA2B, MYO5C, LOC100507564, ADAM1A, DPYSL5, ADI1, OR4S2, LEMD1, NAXD, DCLRE1B, KIRREL2, GPI, LOC100506388, CCDC174, MIR4712, OLIG2, MEOX2,
POLR2K, KCNJ15, BRD2, GSTT4, MYCBPAP, PALD1, MASP2, FRMD6, PTMS, HDAC7, RBM5, PMM1, LOC100131635, ABCA1, OR5P2, MIR769, SHKBP1, FAT2, SLC1A7, CDKN2B, LINC00628, SMOX, LRSAM1, NEDD9, SLC25A12,
SLC43A3, MIR133A2, RPL23AP32, RPL18, MYO15B, ITGB8, ATP2A1, MYO1D, BCL6B, LINC00301, HLA-DRB1, MIR3529, RIPPLY1, QRICH2, MRPL43, RIBC2, SNORD62A, PDE4A, FAM209B, EHHADH, RPLP1, LY6G6E, GINS3, IGF2, FKBP8,
LRP10, FFAR2, IGFALS, LCN6, NIPSNAP3A, IKBKE, DMTN, NAA16, NMNAT2, DAZL, GDAP2, MIR670, CROT, PPP2R1B, APMAP, FGFR2, MAIP1, CABP4, ADSL, KRT6A, NCAM1, DEFB103A, LINC00520, LSM14B, ADGRV1,
ANO9, DPPA2P3, RPTOR, ERFE, COMMD5, IL2RA, MAP3K12, CYTH1, EME2, MIR873, IFI16, AP2A2, LONRF2, SIMC1, PTCH2, AIRE, PRPF31, GUCA1A, MAFB, LRTOMT, PABPC1L2B, LINC00303, SMIM3, SUGT1P4-STRA6LP-CCDC180, L2HGDH,
DLEU7, FCHO2, AKIP1, MIR4443, RSAD2, CT62, PIAS1, NELFA, ACY3, LEP, RTL9, HSPB8, CYYR1, PEX6, MREG, C17orf75, RPL26, CCM2L, ACVRL1, RABEPK, MIR1260B, KIF17, NPHP4, NASP, C1orf53,
NEUROD6, RSPO3, EIF3I, FCGR2C, JTB, DAXX, SNORD12, PPP1R3C, ACTR1B, CD34, MUL1, EFCAB11, HID1, NEDD4L, GPR34, MAST2, SEPT5-GP1BB, GPM6B, SEH1L, DKFZp451B082, MIR365A, NCR1, PLA2G4D, RHOD, BRWD1,
DDX49, GLIS1, SNCG, C19orf67, PDX1, CDK4, DEUP1, GAPDHS, RPRML, MIR4489, AP3D1, MYF6, EPHA6, MAFK, SNORA48, C1R, SLC16A3, RYBP, EZH2, FLJ45079, ARHGAP28, REXO6P, EFTUD2, EGF, AACS,
MIR5579, OSGIN1, FAN1, KLHDC3, RHBDL3, GATD3, ATP13A4, FCER1G, LOC440028, SCN2B, CORO7, ABHD6, ISLR, MXRA7, ATP1A2, MYLK, RHBG, RBBP7, BCAR1, RRAGC, GLI3, PANK1, PDZD2, CACNA1C-AS4, CD47,
PCYT1A, CACNB4, CXCL11, PSKH2, PLXNA4, DUSP1, SLC39A6, SNURF, PUDP, ANKRD11, CTSD, PGGT1B, NOTCH1, ASRGL1, NOVA1, BMP8B, RNF145, FLJ45513, ATP10B, GPR15LG, MIR3122, LOC100996455, MIRLET7B, SNX29P2, HMG20B,
SLC25A14, FBLN2, LOC100507424, C6orf132, SLPI, SEC14L5, KLC4, HIC1, DCTD, HINT2, DIPK2B, DDRGK1, CUL4A, RFX3, MGC45800, LINC00853, METTL16, EML6, C8orf34, EMSY, CYP4V2, AKR7A3, FHL3, MLEC, CACNA1B,
PWWP2B, NDUFA7, FBXW9, FASTKD2, C8orf74, LSM5, ABCD4, PPP2R2A, HTR3A, PAQR9, NDUFB7, GRM8, DUSP12, HEBP1, CRAT, PDK2, CHIT1, NLGN2, OR8K3, NCAN, LINC02603, ORC3, IWS1, RETN, LOC253044,
RSPH14, LDHA, MIR4721, PLAGL1, PKP3, SLC44A3, ARCN1, NKX6-3, ATRN, SMAD3, RNASEH2B, CIROZ, MPG, SPMAP1, KCNB2, CDK18, LOC100128993, CCL2, IGFBP1, MTA1, SLC23A2, ARVCF, SNORD17, ATP2B2, FAM131C,
PRSS1, F13A1, G6PD, GDF11, PJVK, LHFPL3-AS1, SLC25A1, KCNMB2, ABLIM1, PCCB, EDNRA, HAGH, ESRG, MTHFD2, CENPT, LOC285889, CCDC177, DNAJC1, CD274, ALPG, EDARADD, ACKR5, CHIAP2, BRPF3, PAWR,
PLXNB3, IQCE, SDC2, PALM, RRP9, PTGDR2, JPH4, LCP2, AGBL5, ATF3, LTA, MIR4634, ADAP2, HERC2P9, CHP1, H2BC18, KDM4C, LENEP, PPIL6, KLHL26, CXCL9, CPSF3, PHETA1, PDE4DIP, ADGRF4,
IKZF4, PCDH17, CHRFAM7A, ATP5MG, CCL13, AQP5, APOC1, ALDH1L1, KDM5A, SLC43A1, CACNA1I, GJC1, MIR4420, MTA3, GRM2, PPARD, RAB39A, CA1, PARP14, LIPE-AS1, BOLA2, ABCA13, FSCN3, LOC643406, POLR1C,
PDE11A, PCDHGA2, NUP155, MTMR1, FCGR2B, IPPK, MIR4492, SNX19, SLC3A2, ADGRG1, ATOH7, MIR4765, SHISAL2B, RBM20, NANOS1, KIAA1217, DALRD3, PWWP3B, ASB14, NELFE, FAT3, MCRIP1, FOXJ2, NPR1, DDAH2,
PLAC8L1, GPR52, KCNH7, PRR12, MIR4641, EIF3A, KLHL11, CPNE3, LOC729950, LAMB2, MIR4513, REEP6, SAMD14, KPNA6, CTSF, BPIFA2, MYH2, MACROD2, EVL, MINAR2, BPHL, LMBR1L, SLC52A1, GNAZ, ADORA2A,
EARS2, ATP8B2, SETBP1, IDH1-AS1, LINC00636, LOC151484, CCDC140, SLC34A3, CCDC163, FHIP1B, MKNK1-AS1, PPP3CC, SEPTIN7, GNG2, CRBN, NXF3, DYNLRB2, EFHC2, SHF, CEP85L, MATN4, RBFOX3, LINC00701, ATP13A5, LUZP2,
SLAIN1, CHERP, EME1, MIR3150A, LMO1, CCDC166, GALNT13, DCTN4, MIR4272, PLIN4, NT5C1A, MIR671, RNF220, EPB41L5, POM121, KIT, IFNL2, BICD1, RPA3, FILIP1L, PLAAT3, C12orf75, RAB6B, KIAA0319L, IL18BP,
OR10P1, C6, MIR3151, PTPN18, NUDT7, NRK, IRAK4, MFN1, CSRNP1, ITGAL, HES2, CH25H, BAHCC1, ADHFE1, MIR4744, ANKDD1B, ITPKA, SLC7A10, ZFTRAF1, SNORD103A, LINC00922, RPH3A, DRD2, PPM1J, PSMB3,
ELMOD2, HOXB3, LINC00331, POMC, DHRS12, FNTA, NEFH, GIT2, CCHCR1, AKR1B10, ARSA, ERN1, MIR4686, CCL14, C16orf89, H19, MIR30B, ALDOC, GOLM2, FBXL18, SACM1L, MAP3K8, NRL, GIT1, CALCOCO2,
SMIM8, CLUH, PDHA1, MIR184, DNAH11, MIR194-2, NOMO1, BIRC5, FTH1, C1QTNF1, HTATIP2, GHRL, SNX20, CHCHD2, ME3, FBXO24, RBM48, CNIH3, OXCT1, MGAT5B, GP9, SH3BP1, DCC, EXOC3L4, ALDH1B1,
LOC100129617, MIB1, LOC100506403, RHOA, MUCL3, MAFG-AS1, C11orf68, CCDC159, PPARA, NRSN2, PTER, MYO3B, LOC606724, PHACTR2, RTN4, LOC91450, LOC399715, LY6E, KBTBD2, GTF2A2, CLK3, OPRL1, DPF1, MIR4322, AGPAT4,
CYP2U1, EPHA8, LINC00332, SNRPA, KRTAP2-2, CPB2, BHLHE40-AS1, CDO1, ANP32B, RIPK1, PKDREJ, MSN, RGS5, ABCF1, MIR614, RPS24, GALNT7, MCUR1, C10orf71, MIR3653, KRT3, OR10V2P, MTMR3, SMOC1, DNAJC6,
ICA1, AGAP3, CHD8, GPR19, CAMSAP2, FMO4, GTSE1, LPIN1, JSRP1, EPHB2, KRTAP11-1, PPP3CA-DT, GSTM4, SNCAIP, FAM187A, RIPOR3, GNB3, SEC22C, BLOC1S6, OR2AP1, CCDC154, C2orf81, GRPEL2, IL10RA, MIER1,
MIR4464, EIF2B5, RPL27A, HGSNAT, MIR29C, BPIFB6, CCDC82, CYP4F3, HS2ST1, PARVA, CNPPD1, CADM3, PRDM12, DGCR8, EPHX4, LOC100049716, MTNR1A, FNDC1, EPHA10, PFDN4, CSNK1E, SIRT3, ATP6V1E1, NTRK3, HHIPL1,
MSRB3, POU5F1, GLMN, MAPK13, LOC654841, PEG10, SNX32, MIR30E, PIMREG, GBP3, KCTD21, HES1, COQ8A, DDB2, ANKRD12, CCL25, ECT2, OXT, ARHGAP1, CTCF, KMT2D, EMID1, KCNQ5-AS1, AURKAIP1, GRAP2,
MYBPC1, ANKRD24, ASF1B, PHOSPHO2, PRKG1-AS1, FMNL1, GSTM3, MTM1, AGBL3, HDLBP, IPO13, KRT19, CALCOCO1, CCDC34, ISOC2, MIR590, PANX3, PRRG3, HPS1, SNORD91A, LZTS2, DLL4, FOSL2, NAP1L1, NDUFS3,
MAP6D1, PRCP, ANO7, DEFB110, ATCAY, OLFML2A, MIR5004, IQCF5, MYOD1, ARL8A, GFOD1, NAGLU, MIR3907, KLHL13, PRKD1, EIF2S2, LOC100507600, DIP2A-IT1, CHCHD4, CADM1, IL24, DEFB121, SGCG, RASL11B, PP12613,
BOD1L1, PRG2, PLA2G2E, CDHR1, DRAM2, FAM171B, DGCR2, CDH7, GALNTL5, FIS1, IRX6, LINC00652, PRR4, LOC642366, CCR4, MIR600HG, MIR25, TSLIG2, PLA2G7, PPCDC, RBBP8NL, SEZ6, ARHGAP23, ATP6AP2, ESS2,
LOC100130298, KMT2B, CAVIN1, KCNF1, BLOC1S1, LYRM2, MAP3K14-AS1, DHRS4L1, FOXS1, NCBP2AS2, REG4, RHBDD1, BTF3P11, KDR, EPHA7, PRTG, MLXIPL, CERNA1, SIX4, LINC01630, MIR548F1, LOC284080, RNASE13, LMNB1, RHOBTB2,
NDUFAF6, C1orf21, NECAB3, PNMA2, SLAIN2, CACNA2D3-AS1, APBB3, BTBD3, CEACAM4, AKT1, CACNA1C-AS1, LARP6, CAMK4, MIR33B, ARFIP2, ATG9B, DBI, MAP3K5, MAST1, ASAH2, CABP7, IRF5, ATP5MF-PTCD1, LYN, BCL3,
BZW2, NIPA2, PRNT, C1QL4, CFAP100, MYO1A, FREM2, MIR5702, JPH2, FLJ44635, LOC100130691, RIDA, RPN2, APLF, ANKRD13D, SNORD126, CDHR3, FPGS, ELAVL2, GPT, CHGA, LHPP, RNF139, CNGB1, KRTAP13-2,
PNPLA5, AAMP, NUP188, EPSTI1, CPD, GAN, CSTB, MTSS1, MBNL2, MPC2, FERMT2, PSORS1C3, LOC100506136, PKDCC, ATP5PO, LOC100128361, MAPK6, LINC00235, CREBL2, MRPL50, PPME1, ESYT2, KIF7, SIX3, MIR148B,
TLCD3A, CLEC11A, CDH8, SNORA70, OLFML2B, IFIT3, MFSD12, CALR, MBNL1, EEPD1, ERGIC1, MIR3976, PROX2, CZIB, LOC554174, OGFR, GHR, ANK1, ABHD11, IRF2BPL, CAMK2D, PKNOX2, NTRK1, ISG20L2, NRON,
SMIM5, BANP, ADAM33, KLHL25, MED24, PODN, ABTB1, RCAN1, MIR744, KRT82, PICK1, PSMA2, KCTD3, MIR30A, MIR4304, HECTD1, PHEX-AS1, CACNA1C, B3GALT1, HCLS1, DYNC1I2, LOC339874, CHKA, MGST1, HK1,
MIR548N, H4C2, RXRG, HOXC6, INTU, MIR4684, CLCNKB, GSAP, MGLL, RECQL5, LIMK2, ARPC1A, CD8B, ODF2, CIAPIN1, SLC19A1, CPA5, FXR1, LPIN2, CRYGA, SNORA62, CHRNB2, PLGRKT, LTO1, SLC17A3,
LSM1, SLTM, NCOR1, PNISR, PRPSAP2, GSDMD, PRMT1, CCDC116, BCCIP, PPP1R18, MATN3, ADARB2-AS1, KAT2A, OR2W3, CELA3A, NCOR2, ARL15, SLC25A28, CDC25C, OR52R1, SLC20A1, MTUS2-AS1, PTH2, KC6, ACAP3,
C15orf61, MORC3, SLN, MIR129-2, MEDAG, PRKAG3, PATJ, RGMA, AKAIN1, GNAT3, PIN1, SFRP4, NANOG, SLC13A4, HSPA14, COA1, RBM18, AFF3, MDP1, IL5RA, MIR656, SNX1, BMP3, PCDH1, PFKFB4,
GRAMD1A, MIR3160-1, MIR4768, ABCC1, GTF2A1L, NPAS4, ANK2, KRTAP2-4, ILRUN, ARHGDIG, RBM15B, ARHGAP39, VXN, DNM1, KAT7, DAB2IP, DHX32, ACTL6A, IGFN1, DBIL5P, APOL6, FBXW10, SNORA21, SNORA46, LIPT2,
FANCI, GID4, NCAPD3, KCNV2, COPS7B, CFAP161, GAREM1, KRTAP19-8, FRS3, KHDRBS3, LRTM2, DMBX1, DCXR, CHST7, IL10, SAXO1, FAM110A, RASSF1, RELA, PPP4R4, OTOGL, MAP2K4, PLA2G4B, RNU6-71P, LINC00229,
LINC02872, LENG1, SNORD45B, BEND4, LINC00595, C7orf57, FBXL7, IFI44L, SLIT3, ADIRF, MIR3692, DPEP2, SAMD8, MBD3L1, AP4E1, HPCAL4, ADAT3, GLYCTK, MEF2A, ERI1, SEC14L6, EIF3F, NALCN, CDIP1, NCOA4,
ABHD14B, SKP2, PPP1R13B, FAIM2, COL16A1, ATP8B3, SFMBT1, KRABD3, PLEK, KCNJ6, NELL2, PLA2G2D, FBXO21, MIR135B, FAM222A, SH2D3C, DUS1L, GPX5, SNAPC5, SAFB2, NDUFA2, FARP1, SLC7A7, RASSF8-AS1, CDX4,
RIC8A, PHYHD1, KLK9, ABCC13, PLPPR2, ESM1, DDX23, RAB3GAP2, MED14, LINC00601, KRT16, NFATC4, SLC15A3, DHX16, HEXA, NUDT12, PRSS3, LRRC42, PLS1, RAB37, SEMA4D, CCS, FGGY, PSMD11, KIF16B,
RAPGEFL1, H2AC21, NUCB2, NDUFA11, GMIP, PARP10, C9orf72, CLCN7, RGS22, PTCSC3, OR9Q1, HLA-DMA, GLUD1, GDF7, CEBPG, HAUS7, ALX4, OR8B12, FNBP1, NDUFB6, FAM181A, IL1RAPL2, KRT2, CLPTM1, BLNK,
ENAH, GNGT2, FAM110B, PLEKHG7, DEFB115, PBDC1, ORM1, COCH, ERCC6L2-AS1, CRIPT, MCAT, PLEKHM1, PRKAG2, DPP6, PSMG1, LOC100507391, REXO2, SLC38A8, NR4A3, APOF, NFKBIA, CCNDBP1, LEMD2, INA, OR4B1,
PPM1D, LOC100288778, IL15, SMPD3, ECI1, FKRP, ADAMTS16, MIR205, ASGR2, PLEKHA2, MIR676, PFN3, PDIA4, BMF, GABRD, IFTAP, GJB3, RCL1, RAD51, CFAP298, NAT9, BCL9, AGAP2, GPR139, GEMIN4,
LOC285768, FOXN3-AS1, LTC4S, MAP1LC3B2, GPR162, CHRM5, CEP112, SH2D7, MAP1S, CPSF4, A2ML1, KCNK13, RHBDL1, CHADL, CLDN18, AGXT2, RGS8, RIBC1, ARFIP1, MLLT6, FASN, OFD1, RNASE4, ENKD1, MIR4503,
DCTN1, MIR605, AKAP1, FAM229A, CNDP2, GSTM5, CNOT6L, ATP9B, SNORA1, GUCD1, PARP11, SH3BP2, BMERB1, GOLT1A, CWF19L1, GRIN1, CDAN1, SCAP, BOLA1, PARP15, MUS81, GDF6, G3BP1, LOC100129924, RGS17,
MLPH, DIMT1, SNORA30, MAP2K6, DTNB, CYCS, PEF1, MIR1272, IL17C, LINC00607, MDGA1, ANAPC1P1, MAST4, CLSTN3, PRM1, LINC00525, NIPAL4, LOC388849, CCNYL1, MAP3K6, H4C16, C1S, KRTAP29-1, CSF1R, JDP2,
KCNJ1, CHAD, PCED1B-AS1, CRYBG2, COL11A2, LINC02078, ETFDH, MIR3138, PLEKHG5, LOC644838, CLDN25, GREP1, SERAC1, CENPE, LYRM4, PARPBP, ARHGEF15, CACNG6, ELN, PLEKHH1, LRRC38, FGF8, LINC00674, PCDHGA1, MIR629,
GABPB2, RBM17, MCM2, SCGB1C1, HYOU1, PSD4, PPP2R2B-IT1, CBLN1, OSBPL1A, C8orf48, SKAP1, MON1B, HACL1, SCN2A, ARK2C, CDIN1, NOP56, PCSK5, NR2F2-AS1, COMP, MTF1, PF4, MIR4261, CITED4, BIN1,
CDX1, ADGRF2P, PLCL2, MYZAP, SESN3, DNAJA1P5, CSF3R, PCDH20, CRISPLD2, GTSF1L, MIR4794, DHX15, SIK3, RNF215, BCKDK, PRR7, NME1-NME2, MCL1, DCAF10, G2E3, FLJ33581, LHCGR, RBM47, CDC42SE2, DSCR9,
CRTAP, BAIAP3, RHOXF2B, MPDU1, ALDH8A1, SEC14L1, IL19, PRDM6, NEURL3, CLYBL, ESPN, SERPINB11, DNAJC25, BEND6, PSMB2, RPL34, AMIGO1, DRC9, CISD1, GLA, SGCZ, MTX3, KRTAP15-1, SERPINA5, NDUFB1,
LZTS1, LOXL4, ABHD3, SLC31A2, IDH3G, REPIN1, CFAP299, MPHOSPH8, PALLD, EFCAB12, LINC00472, CAD, MAGEB16, MIR550B1, CPEB4, CAMKV, MIR760, MSC, CD79A, SNORA7B, ABCC8, EIF4EBP3, PPP1CA, P2RX4, TAMALIN,
SLC5A3, RGL1, CDK13, H4C12, LRRC52, ALOX15, MAP3K3, PUF60, CENPI, LRR1, CMTM3, MCM3AP-AS1, MRPL23-AS1, LNX2, S1PR1, DSP, PRKRA, BARX1, NKG7, MARCHF2, GTPBP4, FNDC4, SET, CENPF, HLA-DOA,
LSM12, CACNG5, LOC154761, ITGB1BP2, MIR4478, LEMD1-AS1, ARHGAP30, LRWD1, HNRNPC, CLEC16A, DMD, ALPK2, KDM8, ARHGAP5, FBN1, DST, FCRLB, AQP4-AS1, INTS4, PGA3, RPS6KB2, CASP8, SNORA6, JAG2, MIR4540,
DACT3-AS1, HSPA1B, LOC100652770, DPH2, MIR10B, ANAPC13, DNAH3, ANKRD39, RNF223, SDHB, CTNNA2, NRXN3, RBM38, LOC100130880, LGALS2, CFH, CACNG1, MRPL38, SNORA68, SLIT1, PPP2R5C, ITLN1, SNTB2, ATP13A2, RIOX2,
CIMAP3, FLACC1, RPUSD1, CES1P1, CXXC1, PHLDB3, GNPAT, BNIP1, FAM124B, BICC1, HHIP-AS1, AZGP1P1, SCML4, PRMT3, PLBD1, MYADM, PEX2, ARHGEF1, LIMK1, LRRC37A4P, ERF, DPPA3, ARHGAP36, MIR4269, MARS1,
ALOX12B, HGS, SLURP1, ABCD1, MIR942, SLC25A22, EIF2D, KAT8, NIBAN3, OGFOD1, APRG1, PRKAR1A, GPR37L1, FXYD1, CDH26, EIF3J, RILPL2, GABRP, HPX, CYP11A1, EXOSC4, EMILIN2, MRPL33, GIMAP1-GIMAP5, TRMT9B,
CAMTA1, NUDT2, RNF170, FLJ42627, MIR5089, LOC100507501, SAP30BP, OR51B6, MVB12B, DGAT2, ATP6V0B, CEP170P1, DHRS9, EXOC3L2, EDA, NFKBID, SEC24B-AS1, GDPD2, EEF1D, CHRM4, KLHL35, RPRM, CINP, PA2G4P4, ERCC4,
PAICS, CASKIN2, GLG1, KLHL6, PACS2, CEP135, MIR1238, INHBE, BNIP3, SEMA3A, CALHM5, PRMT6, CENPA, BCL2L1, SPMIP5, PARG, P4HTM, PPP1R14D, SCNN1G, AAK1, DIPK1C, EIF4EBP1, ISOC1, DNAL4, FXR2,
LOC154449, PCDH7, BRWD1-AS1, NECTIN1, MFNG, SNORA17B, PTTG2, PTPN12, NEURL4, NFYB, MIR3117, MRTFB, METTL26, IL18RAP, SMO, MIPOL1, PRAP1, PCBD1, ATP13A3-DT, MIR1976, CDC42EP1, SLC26A6, L3HYPDH, MIR3179-2, GGACT,
SLC4A5, NECAP2, ARHGAP32, LRP5, LOC728730, OSBPL2, DOCK9, EDNRB, ARL5C, AHRR, ENTPD2, OR2D3, NDUFA1, HES6, AIPL1, DEFB126, MIR4310, FABP3, RGCC, MIR2052, OTP, QSOX2, LARP4, FIBIN, MAMLD1,
PCOLCE2, DEFB123, RCE1, PEX5L, LOC388282, DMRT3, DACT1, ACAA1, LINC00469, HABP2, NR2E1, RNF123, EWSAT1, MIA3, DLGAP1-AS4, NIN, GARS1, ADAM7, FSD1, PHTF1, CD93, PIK3R4, LINC00640, C5orf58, SLC18A3,
KMT5A, SLC25A29, FER1L4, MIR1278, MEOX1, HSBP1, SF3B3, IRF6, DRC1, CECR2, RGL4, LOC400927, MIR3065, IRX2-DT, RDH5, RUNDC3A, KRTAP4-1, CLEC3B, NUDC, DPM1, SETD2, HROB, CYSLTR1, MARK4, MIR541,
NFE2L2, LINC00671, CHCHD3, GFRA1, LRRC28, EYA2, LRRC27, NFIA, GPAT3, C19orf25, NRDE2, MIR1244-2, EFNA4, SLC30A5, CSNK1G2, LOC285740, LTBP3, LRFN4, COG8, BCL2L11, SLC35D1, RLF, MARCHF7, ANO4, PADI6,
SDK2, MAPK1, PIP4K2C, OR4D2, CFLAR-AS1, CRYBB2P1, LOC731424, IBTK, GPR20, CCDC149, GHRHR, ABHD5, LINC02381, APTX, SEC31B, HTR3D, AEN, DUSP21, CDC25B, SERTM2, RAB28, LOC285626, PRMT2, ICAM5, ABCC10,
DLEC1, AMPH, SCRT2, CHODL, PPM1B, ACOX2, MMD2, MARCHF8, NBEA, SNORD77, MTSS2, LINC01699, FERRY3, PRDM2, OR10A7, SLC17A9, ANKFY1, SNORA59B, POU3F4, EFCAB14, NTN3, ABR, MIR2054, DOK5, MIR2467,
MBNL3, ROR2, PITRM1, MRPL30, AUTS2, ACTN1, NPTX1, PDAP1, ALOXE3, PTCD1, ADAMTSL4, CPS1, EMC6, ABAT, PPP3CB, AKAP12, CIAO2B, DAAM1, MAP2K5, FAM162A, JPH3, DLX5, GSDMA, FGG, PSMA5,
ASB16, BRSK1, EPHA1, NPAS1, BSN-DT, ADORA3, CXCR1, NTNG2, DRC10, RDH10, RSPH9, ANKRD54, MIGA2, ABCC12, CCDC33, DMC1, KIF19, LMBRD2, E2F7, PCCA, SERPINA9, PAFAH1B3, ARMC8, ETV6, CORO2B,
ISCA2, MRRF, OSTF1, LOC100506368, LDLRAD1, ANXA2, PLA1A, MAGEB4, ADGRF1, ELMOD3, ABCA2, NR5A2, APRT, POU2AF1, MIR1224, MIOS, DLX6-AS1, MTA2, CSNK1A1, EEF1DP3, LASP1, ITPRID1, IL17B, ARRDC4, PPAN,
PHKA2, ARPC5L, CDH16, MUC15, MVK, ADAM32, SLC5A4, CD151, CCR1, NFKBIZ, PDE4C, OR52K1, ECM1, ERMN, FER1L6, LOC644656, RPP25, PSMA3, GLRX3, MYG1, CKAP2, BLID, PLCH2, LOC100129520, CDK16,
CPA3, SLC24A5, PLEKHA5, FOXD4L3, LOC283038, RAB3C, RPL3L, KCNAB3, CAPRIN1, CCNC, LINC00924, HOXD12, FARSA, PRPF39, HECTD2, ATP2B1-AS1, MTARC1, DES, KCNN2, MAP1B, ADAMTS18, DYNLRB1, LOC100134368, CAPN12, NR1I2,
CBR4, LRRC4B, NAV1, NKTR, LOC339529, FTHL17, RPL10, SACK1E, MPP4, SHOC2, SLC25A34, OSGEPL1, MECR, NARS2, DTX2, LILRA6, PRSS27, RPLP0P2, ASB2, FKBP1A, GOPC, PAXBP1, MIR1343, HACD1, SNORA71B,
ARHGAP8, FAM120C, LRCH3, SNTG1, MIR4783, CSAD, CDKAL1, MIR1468, ADH5, PLEKHA8, R3HDM2, LOC728743, ATP10D, ATP6V1C2, ELL, ASIC5, ADGRF5, MIR3183, MTRFR, BOP1, CCDC171, KCNMA1, GPSM1, ANLN, CCDC197,
BIK, DNAJA4, DLK1, C19orf38, H3-3A, ADGRA2, EPYC, POLR2I, FKBP9, FBXO25, AOAH, RPP30, FLYWCH1, SMYD3, ESPL1, CEPT1, MVB12A, MESP2, ARHGEF9, MFAP4, SKI, LRRC69, ELAC2, MT3, EZR-AS1,
ARF1, MUC5B, RNF150, SNX7, COQ10A, SMARCC2, BCL7A, MIR378C, C9orf163, ARHGEF25, CPNE7, ROPN1, COL8A2, SCYL1, CDH18, PHF21B, ACSL6, GATA2, C2CD4D, HERC2, PKM, KLHL17, IMP4, OGG1, CD300C,
FAU, ALDH4A1, MIR638, FLJ22184, NHS, GUSB, HTR1A, MIR3649, ANGPTL8, HADHB, RBM26, RNF146, METTL21EP, IL23R, ECT2L, IQCF6, SARDH, CCR7, SCARB2, GPR37, KLF15, RASA4B, PSMB10, MIR5680, SAMD4A,
CRLF1, FRMD4B, MIR4653, ERMAP, LINC00290, CCDC9B, SERPINB7, DLX4, RAD51B, FAM53B, NIBAN2, MIR4270, ACSM5, HMGA1, CPA4, PPP1R35, FAM24B, GATA6, SMAP2, GNAS, HDAC6, MYOT, HOXC5, LOC100505474, BAX,
MAGEB3, SEC22A, ATP5F1A, CKAP5, NPSR1-AS1, MAML2, CCN2, MCIDAS, GLI4, LRCH1, PDZD8, OR4N2, ATP1A3, GCH1, CDK14, EPHX1, RXFP4, MIR1182, KRT81, CADM2, CYP8B1, MRPL2, SLC16A7, LRP1, MTF2,
C9orf152, NRP1, LILRA1, CAPN3, CCN3, CYP27C1, IL4, ADORA2A-AS1, KRT20, DOLPP1, IKZF5, RGS20, OR9A4, SLC14A2, DHRS11, CORO1C, DNTTIP1, GPRIN2, DCST2, EGFLAM, LOC100130987, LELP1, PDGFB, GLT6D1, MXRA8,
MARK3, CECR3, GREM1, SLC5A10, IL20RA, HDGF, RTN4RL1, IZUMO1R, OVCA2, SKP1P2, AXIN1, MIR3612, FAM50A, PTPN13, HS3ST6, LINC00592, BPIFA4P, NXPH1, C2CD3, CD200R1, CELF6, SLC22A4, CENPV, CABYR, LPIN3,
CYP2W1, SMPDL3A, GDI1, EDEM2, PIF1, KCNK2, KCNJ4, FANCC, H4C13, DMAP1, POLR3E, NKAIN2, MYOM3, TSPOAP1, SNORD9, DOCK7, PRRC1, SLC6A6, KIF18B, CYB561A3, PGAP2, EEF2K, OTC, MIR199B, MOB2,
SLC46A2, GIMAP5, CHD4, PRDM1, PKIA, C3orf38, PFDN5, NELFB, MIR4757, SGMS1, MIRLET7G, ASIC4, FXYD2, PPP3CA, LOC101448202, CELF2, MORF4L1, EIF3D, HAAO, NUP98, CXCL13, PPY, DNAAF5, IL17RE, BTG2,
DCAF5, ABHD15, MIR3193, LINC00698, FGD4, CFAP141, MPP1, ATP1A4, FNDC9, OARD1, SPATA46, KDM1B, FOXE1, EPN3, ATXN3, ANXA9, HOXD11, SH2D3A, SLC25A11, MAP1LC3A, RGS2, HTR1B, EDN1, BSX, LPCAT3,
MS4A6A, SNX22, SERBP1, ASB9, DECR2, MSH2, PAX9, MYADML, FASLG, CELSR3, IRF2BP1, FMR1, HOXD3, PRRG4, LAPTM4A, LOC100133286, FCHSD2, PAX1, GCOM1, GRIK4, CACNA1H, PTGES, IL21, NAA10, RHOC,
SLC30A10, PCDHGC4, OR51D1, AGRN, PAIP1, MUC21, MIR4429, SIX5, CRYL1, PCLO, EFCAB3, SLC46A3, FOXD3, SLC24A2, DEFB114, C1GALT1, MRC1, ACTG2, MIR548D1, PAX3, OSBP, ETFA, EPHB4, RNLS, SLC39A12,
CD300LB, LDHD, EFL1P1, ORMDL2, NT5DC4, SLC7A2, MIR124-2, LOC284395, ITIH5, CCDC120, CHD6, NECAB1, CDC42BPA, OAF, CCNE1, ANKRD22, INSR, GMPPB, QRFPR, NECAB2, RBP1, CELF1, FSTL3, PXDN, PEAR1,
EEF1G, SMARCA4, YWHAH-AS1, SLC6A1-AS1, EVX1, REC8, B4GALT5, PCNX2, SLC22A15, COLGALT1, CHID1, HNF4G, DNAH8, AKAP8, CHMP5, NCF4, GJB5, DHRS2, HOXA1, LBH, FOXN3-AS2, SMYD4, LOC100506895, BBS5, NXF1,
KCNE5, PDE4D, EMC3, ITSN2, MIR3158-2, NANOS3, RMI1, SLC25A31, MIR4637, RNF224, MIR133B, SANBR, IFT20, SLC51A, PIK3CD, AARD, KCNA6, MBTPS2, COP1, ARG2, MUC2, CHRNA6, GOLGB1, SLC7A6, ANKRD13A,
GNG3, CHST13, CLVS1, DESI1, FDPS, BCL2L13, NDUFA6-DT, PXK, PABPC1L, MAGEH1, GMDS, ATF5, PENK, IFT27, DENND5A, MOB3C, MIR424, FEV, ARID5A, C22orf46P, OR1J4, LINC00466, MEP1A, AOX2P, MYD88,
MIR758, DNAJC5B, PHRF1, RHOBTB3, ACSS3, DRG2, ATF1, BID, NUMA1, FCAMR, NHLRC4, CPT1B, CCDC102A, NXPE2, KLF5, GLRB, MIR583, LEMD3, CIB1, LRRK1, SMIM20, EFHC1, HIC2, MIR3663, MAGEB2,
PKLR, PRDX4, CHRND, DDX12P, LINC00488, PLK5, SLC5A5, CCDC88C, MIR1912, CR2, ERG, EPPIN, DIAPH3-AS2, KRTCAP3, KCTD8, DIPK1B, OBSL1, DBNDD1, CDIPT, CKMT1A, BMPR1A, CD244, SDCCAG8, MIXL1, MIR548H2,
NOS1AP, NR2C2, ADAMTS7, RPL29, CRB1, S100A10, DSCR4, RGS6, SNORA11D, DEPP1, FRMPD1, ERLIN2, RAC1, OR8B4, IL12A, LAMA1, MIR218-2, SALL2, CADPS2, CLECL1, HYPK, CFAP65, CPNE4, SKINT1L, MARCHF10,
MIR4671, RFX8, ARHGAP44, MIR4660, GABRG2, PRSS42P, AXIN2, MIR4793, MFAP3, REDIC1, GPD1, ASPNAT, H3C4, MIR2113, GPRC6A, ITGAX, LCN1, P2RX1, NOP2, MIR938, MEX3B, CCDC180, SMC5, ANO3, FREY1,
NHEJ1, LGMN, AVL9, EWSR1, ARHGDIA, SENP8, ACOT13, FGFR4, RPS5, RBMS1, C19orf73, GYG1, CELF3, INSC, ASS1, LMAN2, PPM1M, NPPC, CSDC2, KATNAL2, RHOH, CTNND1, SESN1, SEMA3E, PARP3,
CDKN2A-AS1, GFI1, ELOVL5, RUMY4, PSME2, DAOA-AS1, SCAF1, B3GAT1-DT, SNORD124, SLC25A35, MID1, MOB4, SALL4, MIR4755, ATP2A2, KRT15, ELP3, HOXC9, INHBC, GLTPD2, NOX5, KLF14, SNORA79, AR, DEFB129,
PTPN20, PLXNB1, SLC6A9, NUP214, PM20D2, SIN3A, MIR1245A, FAM131A, C13orf42, MIR4708, SOFU1, ENO3, BACE1, IFT81, FDX2, SAXO2, NDST1, MMP11, IGHE, NPR2, DLAT, AURKAP1, GNL3, CTAGE1, PFKFB2

Gene set: Neuro D
